Organism: Mus musculus (genes given as human orthologs)
Source: Harmonizome dataset MPO Gene-Phenotype Associations
Set type: phenotype
Association: gene-phenotype associations from phenotyping studies of knockout mice
Measurement: association by various assays depending on phenotype

Genes (10):
EGLN1 LTA ADM NPRL3 CALCRL CBFB RORC PROX1 RUNX1 RAMP2

Set: abnormal lymph organ development
anomaly in the process of morphological maturation of the organs of the lymph system (Mammalian Phenotype Ontology, MP_0002450)
Link: http://www.informatics.jax.org/searches/Phat.cgi?id=MP:0002450
